GO term: Seh1-associated complex
Species: Arabidopsis thaliana
Database: Gene Ontology annotations
Description: A GTPase-activating protein (GAP) complex that regulates TORC1 signaling by interacting with the Rag GTPase. In S. cerevisiae the complex contains Seh1p, Sec13p, Npr2p, Npr3p, Iml1p, Mtc5p, Rtc1p, and Sea4p.
Identifier: GO:0035859
Synonyms: GATOR complex; SEA complex
Parent terms: is a protein-containing complex
Aspect: cellular component
Evidence codes: IBA biological aspect of ancestor

Genes annotated directly (1):
- SEH1H (Transducin/WD40 repeat-like superfamily protein): part of, IBA
